Organism: Rattus norvegicus
Source: Gene Ontology annotations
Aspect: molecular function
Evidence codes: IBA biological aspect of ancestor; IDA direct assay; IEA electronic annotation; ISO sequence orthology

Genes annotated directly (3):
- Pgm1: enables, IDA PMID:8224913; IEA; IBA; ISO
- Pgm2: enables, IEA; ISO
- Pgm2l1: enables, IEA; ISO

Shown not to apply (1):
- Pgm5: enables, IBA; ISO

GO term: phosphoglucomutase activity
Catalysis of the reaction: alpha-D-glucose 1-phosphate = alpha-D-glucose 6-phosphate.
Identifier: GO:0004614
Parent terms: is a intramolecular phosphotransferase activity
